# Micropsia

Organism: Homo sapiens
Source: DisGeNET, all sources
Class: Sign or Symptom

Score 0.3 or more (6):
ATXN7 TTPA CLN6 TSEN34 TSEN2 TSEN54

UMLS: C0233769
